# GOBP_EMBRYONIC_ORGAN_MORPHOGENESIS

Organism: Homo sapiens
Source: MSigDB 2026.2.Hs, GO biological process

embryonic organ morphogenesis

Members (157):
SMO FGFR2 PKD2 NDRG4 TGFBR1 HAND1 TWIST1 COL2A1 MEGF8 DNAAF1 HOXC4 MTHFD1 FOLR1 FOXH1 SOX9 DYNC2I1 PAX8 NIPBL ATP8A2 USH1C IHH HOXC9 OTOP1 HOXD4 POU3F4
MYO3B STRC TGFBR2 SIX2 FBN2 ID2 DSCAML1 NEUROD1 RBPMS2 FOXF2 SOX18 CCDC39 CLRN2 SOX11 FOXL2 TCAP PDGFRA RNF207 HOXC11 GSC ZIC1 MFAP5 FBN1 TFAP2A KCNQ1
FOXE1 WNT5A NOTCH1 SHH STRA6 NKX2-5 LHX1 HOXA4 HOXA11 REST MYO3A RYR2 HOXA1 EYA1 CCDC40 HOXA3 BBS4 TBX1 HOXD9 TCF21 ATP6V1B1 HPN MKKS TBX2 PHACTR4
HOXD3 APLNR TMIE DCANP1 ALDH1A3 PAX2 STIL DNAAF19 RBP4 FUZ WNT16 SRF SOBP DVL1 HOXA9 NPHP3 STOX1 PLS1 SETDB2 PDZD7 NECTIN3 ALX1 EFEMP1 FOXF1 MYO6
SIX1 PROX1 KDM2B MTHFD1L NECTIN1 NEUROG1 CHD7 FOXN4 HES1 GATA4 FZD5 TIFAB EIF4A3 ANKRD24 TBX20 SPARC MESP1 EDNRA BBS7 TPRN OSR1 VANGL2 HIPK2 ZIC3 TBX18
TBX3 SOD1 CEP290 DVL2 BBS5 HOXB4 OSR2 WHRN RARG MFAP2 NOG CTNNB1 IRX5 SOX17 MICAL2 TTC39C HOXB9 HOXD11 SIX3 CRB2 ASB2 TH EPHB2 HOXB3 ACVR1
NOTCH2 DLL1 ENG MEF2C HIPK1 SLC44A4 PPP1R35

Exact source: GO:0048562
